Gsc (goosecoid homeobox)
Mus musculus, DoRothEA, low-confidence levels D and E

Confidence scale: A (highest, curated) to E (lowest, predicted from motifs or co-expression)

Confidence E, positive mode of regulation (396):
1700102P08Rik, 4933412E24Rik, 8030474K03Rik, Aasdh, Abcc1, Abcg1, Abi3bp, Acaca, Acox1, Acsf2, Adamtsl1, Adgrd1, Adissp, Agbl5, Agpat1, Ahdc1, Aldh3a1, Aldoc, Ankrd13b, Anxa10, Anxa11, Ap2a2, Ap5b1, Apbb1, Apoc1,
Apol10a, Apol10b, Apol11a, Apol11b, Apol9a, Apol9b, Apom, Appl1, Arap3, Arfgef1, Arhgap21, Arhgap26, Arhgdia, Arpc2, Ascl5, Asxl1, Atp11b, Atp2a1, Atp8b4, B020011L13Rik, B3galnt2, B3gnt5, Baalc, Bbof1, BC016579,
Bcdin3d, Bckdha, Bdp1, Bfsp1, Bzw1, C2cd2, Cabp4, Castor1, Cbx6, Ccdc85a, Ccdc88b, Ccnd2, Ccr10, Cd82, Cdc7, Cdh19, Cdh9, Cdkn2b, Celf6, Cep126, Cep164, Cert1, Cfap57, Cflar, Chrne,
Cirsr, Ciz1, Cldn19, Clic6, Clip4, Clrn3, Cndp1, Cntnap1, Col9a1, Commd7, Comt, Copb2, Copz1, Cpped1, Cps1, Creb3, Crx, Ctbp2, Cyp27b1, D430041D05Rik, Dct, Ddn, Dennd1a, Dennd2a, Dennd2d,
Dhrs7c, Dmgdh, Dnaaf9, Dnase2a, Dnmt3l, Dock11, Dpagt1, Dppa5a, Dstyk, Eef2kmt, Efs, Ehhadh, Elavl4, Ell3, Elp1, Emilin3, Enpp2, Epha2, Epsti1, Ercc4, Esyt1, Exoc1, Exosc5, F2rl1, Fads6,
Fam111a, Fam53c, Farsb, Fastkd2, Fat2, Fbxl15, Fen1, Ferry3, Fgf14, Fgfbp1, Fgfr1op2, Fryl, Fsd1l, Gabra1, Gal3st1, Gapvd1, Gcnt4, Gda, Gdnf, Git1, Gnai2, Gon4l, Gpr108, Gpr50, Gpr63,
Gprc5c, Gpsm3, Gsc2, Guk1, Gulp1, H2-Q5, H2-T13, H3f3b, Harbi1, Hectd2, Hlcs, Hnrnpl, Hoxa3, Hoxc5, Hypk, Idh2, Ifitm10, Ik, Il19, Ints13, Iqck, Irf2bp1, Itga1, Itga9, Jade3,
Jmjd1c, Kank1, Kcne1, Kctd2, Kel, Khsrp, Kiz, Klhl13, Klhl34, Klk6, Krtcap2, Lancl1, Larp1b, Lca5l, Lgr6, Lhfpl1, Lmnb1, Lmo2, Lrit1, Lrtm1, Lst1, Ltbp2, Ly6g5c, Macroh2a2, Malsu1,
Map3k7, Maz, Mb, Mbd1, Mcam, Mcm8, Mdh1b, Med29, Mllt6, Moxd1, Mpv17, Mrpl22, Mrpl33, Mthfd2l, Mthfs, Mthfsl, Mycn, Myf6, Myo3b, Myrf, Naa40, Nadk, Nav2, Ndst1, Nedd4,
Nhs, Nkap, Nlrc4, Nmb, Nol4l, Nop9, Npff, Npy1r, Nr4a3, Nrep, Nrl, Nrsn2, Nsd2, Nudc, Nudt4, Numa1, Nup50, Nup50l, Oaz3, Or4k2, Osbpl10, Osbpl2, Pcbp3, Pcgf1, Pcm1,
Pcsk1, Pcx, Pde6b, Pdzd2, Pelo, Pgp, Pla2g5, Plch2, Plpp5, Podnl1, Pold2, Pold4, Pom121, Pou2f1, Ppp1r15b, Pprc1, Prcd, Prdm9, Prmt9, Prph, Prrc1, Psmb10, Psmb2, Pus1, Pyroxd2,
Rab13, Rab26, Rasal3, Rasgef1c, Rbm46, Rdh10, Rdh11, Reps2, Retnla, Retnlb, Retnlg, Rfxank, Rgma, Rgs3, Rgs6, Rnf19a, Rnf207, Rpl7, Rs1, Ryr3, S100a8, S100pbp, Sarm1, Satb2, Sbf2,
Scaf11, Scrn3, Scube3, Sdr39u1, Secisbp2, Senp1, Septin11, Serinc4, Serping1, Setd5, Sfxn5, Sgip1, Shisa4, Sin3b, Slain2, Slc14a2, Slc16a14, Slc1a4, Slc25a42, Slc44a4, Slc9a7, Smim26, Smox, Spmip8, Sppl2b,
Srcin1, St3gal1, Stag3, Stap1, Stat4, Stk32c, Sucnr1, Sufu, Sugp1, Sulf1, Supt5, Syt2, Tada2a, Taf12, Tbc1d22a, Tbc1d31, Tefm, Terf2ip, Tfdp2, Tfip11, Thrb, Timp1, Tipin, Tm9sf1, Tmcc2,
Tmed10, Tmed7, Tmem120a, Tmem217, Tmem252, Tmem258, Tmem268, Tmub2, Tnik, Tnpo2, Tnrc6b, Tnxb, Tpbg, Tpm4, Trem2, Trib3, Trim46, Trp53bp1, Ttc21a, Tuba1b, Txnrd2, U2af2, Ubfd1, Unc5cl, Vasn,
Vgll3, Vps13b, Vwa5b1, Wdpcp, Wdr64, Wnk4, Xpo1, Ythdc1, Zbtb22, Zc3h18, Zdhhc12, Zfp141, Zfp212, Zfp30, Zfp385a, Zfp386, Zfp410, Zfp719, Zfp9, Zng1, Zp3
